Organism: Sus scrofa
Source: Gene Ontology annotations
Aspect: molecular function
Evidence codes: IBA biological aspect of ancestor; IEA electronic annotation

Genes annotated directly (2):
- ZNF622 (zinc finger protein 622): enables, IBA; IEA
- NVL (nuclear VCP like): enables, IBA; IEA

Genes annotated directly: enables, IEA (6):
- ZNF593 (zinc finger protein 593)
- TMA16 (translation machinery associated 16 homolog)
- CINP (cyclin dependent kinase 2 interacting protein)
- GTPBP4 (GTP binding protein 4)
- AFG2A (AFG2 AAA ATPase homolog A)
- AFG2B (AFG2 AAA ATPase homolog B)

GO term: preribosome binding
Binding to a preribosome.
Identifier: GO:1990275
Parent terms: is a ribonucleoprotein complex binding
